# phosphatidic acid biosynthetic process (GO:0006654)

Organism: Mus musculus
Source: miEAA, GO Annotations indirect mature

microRNAs (36):
mmu-miR-10a-5p, mmu-miR-10b-5p, mmu-miR-1195, mmu-miR-1199-5p, mmu-miR-124-3p, mmu-miR-128-3p, mmu-miR-15a-5p, mmu-miR-17-5p, mmu-miR-1903, mmu-miR-26a-5p, mmu-miR-298-5p, mmu-miR-3066-5p, mmu-miR-3082-5p, mmu-miR-3089-5p, mmu-miR-3097-5p, mmu-miR-324-3p, mmu-miR-339-5p, mmu-miR-340-5p, mmu-miR-376c-3p, mmu-miR-409-5p, mmu-miR-425-5p, mmu-miR-453, mmu-miR-466b-3p, mmu-miR-466c-3p, mmu-miR-466d-5p,
mmu-miR-466i-5p, mmu-miR-466k, mmu-miR-466l-3p, mmu-miR-466l-5p, mmu-miR-466p-3p, mmu-miR-5123, mmu-miR-665-3p, mmu-miR-706, mmu-miR-709, mmu-miR-804, mmu-miR-876-5p
